GO term: detection of yeast
Species: Homo sapiens
Database: Gene Ontology annotations
Description: The series of events in which a stimulus from a yeast is received and converted into a molecular signal.
Identifier: GO:0001879
Parent terms: is a response to yeast; is a detection of fungus
Aspect: biological process
Evidence codes: IEA electronic annotation; ISS sequence or structural similarity

Genes annotated directly (2):
- CLEC6A (C-type lectin domain containing 6A): involved in, ISS (occurs in macrophage; part of antifungal innate immune response); IEA
- CLEC7A (C-type lectin domain containing 7A): involved in, ISS (occurs in dendritic cell; part of antifungal innate immune response)
